Organism: Homo sapiens
Source: miEAA, miRPathDB GO Molecular function mature

microRNAs (2):
- hsa-miR-106a-5p
- hsa-miR-5190

microRNA set: protein antigen binding
